# holoprosencephaly 2

Organism: Caenorhabditis elegans
Source: Alliance of Genome Resources disease annotations
Evidence codes: IEA electronic annotation

A holoprosencephaly that has material basis in mutation in the homeobox-containing SIX3 gene on chromosome 2p21.

Associated genes (1):
- ceh-32 (Homeobox protein ceh-32): implicated via orthology, IEA based on SIX3 (Hsa), Six3 (Mmu)

Identifier: DOID:0110872
Synonyms: HPE2
Parent terms: is a autosomal dominant disease; is a holoprosencephaly
